Organism: Danio rerio
Source: Alliance of Genome Resources disease annotations
Evidence codes: IEA electronic annotation

Associated genes (1):
- trpv4 (transient receptor potential cation channel, subfamily V, member 4): implicated via orthology, IEA based on TRPV4 (Hsa)

Disease: spondyloepiphyseal dysplasia Maroteaux type
An osteochondrodysplasia characterized by dysplastic epiphyses, short stature appearing in infancy, short neck, short and stubby hands and feet, platyspondyly, severe brachydactyly, and pelvic abnormalities that has material basis in heterozygous mutation in the TRPV4 gene on chromosome 12q24.11.
Identifier: DOID:0111553
Synonyms: pseudo-Morquio syndrome, type 2; SEDM; SED, Maroteaux type; spondyloepiphyseal dysplasia of Maroteaux
Parent terms: is a autosomal dominant disease; is a spondyloepiphyseal dysplasia
